Anser anser anser: curated Gene Ontology annotations
Source: UniProt-GOA
Evidence codes: IDA direct assay; ISS sequence or structural similarity; TAS traceable author statement

extracellular region (cellular component, GO:0005576)
- PPY (Pancreatic polypeptide): located in, ISS
- MSTN (Growth/differentiation factor 8): located in, ISS

mitochondrial matrix (cellular component, GO:0005759)
- MLYCD (Malonyl-CoA decarboxylase, mitochondrial): located in, ISS

L-arginine biosynthetic process (biological process, GO:0006526)
- ASL (Argininosuccinate lyase): involved in, TAS PMID:16101585

acetyl-CoA biosynthetic process (biological process, GO:0006085)
- MLYCD: involved in, ISS PMID:9869665

malonyl-CoA catabolic process (biological process, GO:2001294)
- MLYCD: involved in, ISS

muscle cell proliferation (biological process, GO:0033002)
- MSTN: involved in, ISS

negative regulation of myoblast proliferation (biological process, GO:2000818)
- MSTN: involved in, ISS

negative regulation of satellite cell differentiation (biological process, GO:1902725)
- MSTN: involved in, ISS

negative regulation of skeletal muscle satellite cell proliferation (biological process, GO:1902723)
- MSTN: involved in, ISS

positive regulation of fatty acid oxidation (biological process, GO:0046321)
- MLYCD: involved in, ISS

ATP hydrolysis activity (molecular function, GO:0016887)
- ACTG1 (Actin, cytoplasmic 2): enables, ISS

argininosuccinate lyase activity (molecular function, GO:0004056)
- ASL: enables, IDA PMID:16101585

malonyl-CoA decarboxylase activity (molecular function, GO:0050080)
- MLYCD: enables, ISS; enables, ISS PMID:9869665; enables, ISS PMID:10455107

structural constituent of eye lens (molecular function, GO:0005212)
- ASL: enables, TAS PMID:16101585
